# Nfil3 (nuclear factor, interleukin 3, regulated)

Organism: Mus musculus
Source: DoRothEA, low-confidence levels D and E
Confidence scale: A (highest, curated) to E (lowest, predicted from motifs or co-expression)

Confidence D, negative mode of regulation (2):
Il1b, Tnfsf10

Confidence D, positive mode of regulation (9):
App, Areg, Ereg, Hpgd, Ifng, Il3, Pgr, Ptgs2, Vwf
